# pituitary adenoma

Organism: Xenopus tropicalis
Source: Alliance of Genome Resources disease annotations
Evidence codes: IEA electronic annotation

A pituitary gland benign neoplasm that derives from glandular epithelial cells.

Associated genes (3):
- cdkn1b (cyclin-dependent kinase inhibitor 1B (p27, Kip1)): implicated via orthology, IEA based on Cdkn1b (Rno)
- sdha (succinate dehydrogenase complex subunit A, flavoprotein (Fp)): implicated via orthology, IEA based on SDH1 (Sce)
- avpr1b (arginine vasopressin receptor 1B): marker via orthology, IEA based on AVPR1B (Hsa)

Further genes annotated to more specific terms (17):
- aip (aryl hydrocarbon receptor interacting protein)
- bmp4 (bone morphogenetic protein 4)
- cdh23 (cadherin-related 23)
- cdkn1a (cyclin-dependent kinase inhibitor 1A)
- cebpd (CCAAT enhancer binding protein delta)
- egfr (epidermal growth factor receptor)
- gpr101 (G protein-coupled receptor 101)
- hpgd (15-hydroxyprostaglandin dehydrogenase)
- LOC100497196 (prolactin)
- LOC100498019 (prolactin)
- men1 (menin 1)
- myc (MYC proto-oncogene, bHLH transcription factor)
- npy5r (neuropeptide Y receptor Y5)
- prl (prolactin, gene 1)
- prl.2 (prolactin, gene 2)
- ptgs2 (prostaglandin-endoperoxide synthase 2)
- usp8 (ubiquitin specific peptidase 8)

Identifier: DOID:3829
Synonyms: adenoma of the pituitary gland; pituitary adenomas; pituitary gland adenoma
Parent terms: is a pituitary gland benign neoplasm; is a adenoma
Child terms with annotated genes: pituitary adenoma 5 (1); pituitary adenoma 1 (1); functioning pituitary adenoma (16)
